negative regulation of axon regeneration
Macaca mulatta, Gene Ontology annotations

Any process that stops, prevents, or reduces the frequency, rate or extent of axon regeneration.

Identifier: GO:0048681
Synonyms: down regulation of axon regeneration; down-regulation of axon regeneration; downregulation of axon regeneration
Parent terms: is a negative regulation of response to external stimulus; is a regulation of axon regeneration; is a negative regulation of neuron projection regeneration; is a negative regulation of response to wounding
Regulates: negatively regulates axon regeneration
Child terms with annotated genes: negative regulation of optical nerve axon regeneration (1)
Aspect: biological process
Evidence codes: IEA electronic annotation

Genes annotated directly: involved in, IEA (6):
EPHA4, PTPRS, RTN4RL1, KREMEN1, INPP5F, RTN4R

Further genes annotated to more specific terms (1):
RTCA
